Neutrophil, Synovial fluid
Homo sapiens, CellMarker 2.0

Cell Ontology: CL:0000775
Papers: Neutrophils Lose the Capacity to Suppress T Cell Proliferation Upon Migration Towards Inflamed Joints in Juvenile Idiopathic Arthritis. Frontiers in immunology 2022 (PMID 35095871) | Multiparameter Analysis Identifies Heterogeneity in Knee Osteoarthritis Synovial Responses. Arthritis & rheumatology (Hoboken, N.J.) 2019 (PMID 31702112)
Tissue: Synovial fluid
Condition: normal

Marker genes (7):
- CD14 (CD14 molecule): experiment (PMID 35095871)
- CD66: experiment (PMID 35095871)
- CEACAM8 (CEA cell adhesion molecule 8): reported as CD66b; review (PMID 31702112)
- FCGR3A (Fc gamma receptor IIIa): reported as CD16; experiment (PMID 35095871)
- ITGAM (integrin subunit alpha M): experiment (PMID 35095871)
- MME (membrane metalloendopeptidase): reported as CD10; experiment (PMID 35095871)
- SELL (selectin L): reported as CD62L; experiment (PMID 35095871)
